Gene set: BL2217 (HPS3)
Species: Homo sapiens
Database: Harmonizome dataset NURSA Protein Complexes
Set type: protein complex
Association: protein-protein complex associations by identification of protein in complex recovered using IP-MS
Measurement: protein complex by immuno-precipitation followed by mass spectrometry

Genes (164):
ACTB, ACTBL2, ACTC1, ACTG1, ACTG2, ACTN4, ANKZF1, ANXA2, ARHGEF2, ARMC7, BAG6, CAD, CALD1, CALR, CAPZA1, CAPZB, CCT2, CCT3, CCT4, CCT5, CCT6A, CCT7, CCT8, CDK3, CLASP1,
CLASP2, CLINT1, CLTC, CNOT1, CNOT10, CNOT11, CNOT7, CNOT9, CSE1L, CTTN, DCD, DDX17, DDX21, DDX3X, DDX3Y, DDX5, DIAPH3, DNM2, DSP, ECT2, EEF1A1, EEF1A2, EIF4A3, EIF4G1, EIF4G3,
ENO1, EPRS1, FAM161A, FASN, FHL3, FLNA, FLNB, FNBP4, GALNT5, GAPDH, GAR1, GCN1, GIGYF2, GSN, GSTM5, HAP1, HDAC2, HNRNPM, HNRNPU, HSP90AA1, HSP90AB1, HSP90B1, HSPA1A, HSPA1B, HSPA1L,
HSPA2, HSPA4L, HSPA5, HSPA6, HSPA8, HSPB1, IARS1, IPO5, IQGAP1, KARS1, KIF11, LARS1, LIMCH1, LMNA, MAGED2, MCM4, MTHFD1, MYH10, MYH11, MYH14, MYH9, MYO18A, MYO6, NEFL, NPM1,
NUCLEOLIN, NUDC, NUMA1, PA2G4, PARP9, PATL1, PCBP1, PCBP2, PDCD10, PDIA3, PFKL, PFKP, PHGDH, PPP1R12A, PRPH, PTBP1, PUM2, RACGAP1, RARS1, RFC4, RPL7, RPLP0, RPS27A, RRM2, RRN3,
RUVBL1, RUVBL2, SAR1A, SCYL2, SEC16A, SEC31A, SFPQ, SHROOM3, SMC4, SPAG5, SPTAN1, SPTBN1, SPTBN2, STRADA, TANC1, TFG, TJP1, TLR5, TMOD3, TOP2A, TPM1, TPM2, TPM3, TPM4, TRIM21,
TRIP11, TRIP13, TUBA1B, TUBA1C, TUBA3E, TUBB, TUBB2A, TUBB3, TUBB4B, TUBB6, UBA52, USO1, VIM, ZNF513
